Organism: Homo sapiens
Source: Harmonizome dataset TISSUES Text-mining Tissue Protein Expression Evidence Scores
Set type: tissue
Association: protein-tissue associations from automated text-mining of biomedical literature
Measurement: association by text-mining

Genes (1178):
INS, LEP, UCP1, PPARG, LIPE, INSR, FABP4, LPL, RETN, PLIN1, IRS1, UCP2, ADRB3, UCP3, FASN, LEPR, AKT1, PPARA, SREBF1, PNPLA2, GOT2, CFD, PRDM16, NAMPT, SLC2A1,
DLK1, TNF, ADIPOR1, CIDEC, PDE3B, FGF21, ADIPOR2, SCD, IRS2, RBP4, CD36, CEBPD, IL6, IGF1, GCG, ADA, RUNX2, SLC10A2, PLIN2, SCARB2, AOC2, SCARB1, SLC25A19, THY1, STX4,
CD34, SERPINE1, CCL2, LPIN1, HSD11B1, WNT10B, AOC3, CD44, ADD1, DIO2, HCAR2, ACLY, SIRT1, AGT, GHRL, FOXO1, NPY, RARRES2, RHOQ, POMC, STAT3, CEBPB, BGLAP, STXBP3, SOCS3,
ADCY2, CAV1, ANGPTL4, PPARGC1A, AQP7, ALPL, AKT2, ALPG, ALPP, PTPN1, SLC27A1, DGAT1, AGPAT2, ADIG, TBC1D4, LNPEP, GPC3, ADRB1, JAK2, ALB, GK, MTOR, ADRB2, ADIPOQ, CRP,
PLIN4, SLC2A4, BSCL2, SERPINA12, AZGP1, PPARD, AEBP1, NR3C1, ATIC, TSHR, SMUG1, CBL, MC4R, JUN, ACACA, G6PD, PLIN3, G0S2, MCAM, BMP2, ABHD16A, AGRP, GIP, NRIP1, FOXC2,
LYRM1, ZNF423, DGAT2, ITLN1, SP7, MIXL1, HCAR1, SLC25A27, FABP5, KLF15, CNR1, CHKB, RXRA, HBA1, MYOD1, VAMP3, TMEM26, TFAM, PNPLA3, C5AR2, HBA2, STEAP4, GHR, NANOG, APOE,
CREB1, TGFB1, RPS6KB1, TLR4, DDIT3, PDE3A, CMKLR1, ACSL1, NES, CAVIN1, FFAR2, H6PD, TFRC, CPT1A, LCN2, LGALS12, PNLIP, STXBP4, ELOVL3, FNDC5, SORBS1, FN1, CD68, ABCA1, ACOT11,
NPS, PC, INPPL1, NRF1, IL1B, FGF2, MSTN, ESR1, OGT, GPBAR1, HK1, ERP44, EIF4EBP1, PLAAT3, ESRRA, DECR1, SLC2A2, SPARC, FABP3, RAB10, LDLR, FGF1, CS, INSIG1, CSN1S1,
PLIN5, USF1, APLNR, SOX2, MYF5, STAT5A, SLC27A4, SRC, ST13, GPD2, RPS6, VAMP2, PLEK, FOS, IGF1R, MAPK8, FOXP2, INSIG2, LMNA, CAV2, ACTG1, PTH, CAPN10, SNAP23, APOB,
BMP4, ABHD5, SREBF2, TF, DNAH8, APOA1, TRARG1, NR1H3, SOX9, KLB, IL11, FFAR4, PYGM, ACTB, LPIN3, PYGB, PYGL, TBC1D1, CIDEB, EHD2, NOS3, VEGFA, NT5E, PIK3R1, PSMC6,
SIRT3, MC3R, LPA, ADCY4, PTEN, SCD5, SIK2, SOD2, BMP7, G6PC1, THRA, PFKM, STK11, VCAM1, GATA2, NR3C2, GAPDH, PDPK1, ADORA1, PLG, MC5R, LPIN2, ADCY3, GIPR, CCND1,
HOXC9, GH1, ADIRF, NUTF2, SFRP5, CAT, CIDEA, MDH1, STX6, CAV3, SPP1, CARTPT, GHSR, DENND4C, PTPN11, LRRC8C, MGLL, MDH2, NSF, ADCY7, PYY, ME1, SLC25A14, ARF6, CALM3,
CASP3, CALM2, GRB2, GSTA4, CALM1, ACACB, TBX15, GPD1, EBF1, ACE, PTPN3, FTO, SUCLG2, MAPK3, ADCY5, GCK, HMGA2, PCK1, THRSP, CISH, IGFBP3, PTGS2, PTPA, ADCY8, ADCY1,
VLDLR, IGF2, ADCY9, SORT1, VDR, CRAT, MYOG, CETP, GPIHBP1, EDN1, GDI1, NOC3L, ME2, KL, IAPP, CRH, REPIN1, NPPA, PIGP, IBSP, HDAC3, XBP1, GSTA3, PMP2, GSK3B,
SIRT2, GSTA2, ANGPTL2, PROM1, CDH13, TLR2, CES1, NCOR1, PID1, HMOX1, GSTA1, IKBKB, APOC3, ADCY10, MC2R, PRKAR2B, SLC2A5, PHB1, ATF3, CNTF, STAT1, TFAP2B, MMP2, HK2, HIF1A,
EIF4E, RALGAPA2, PDE4A, AR, PKM, TNFRSF1A, PPP1R3C, PLAG1, ME3, IDH2, GPR39, ADCY6, PRL, MLXIPL, WNT3A, TNFRSF11B, ADRA2A, RB1, MAPK14, IARS1, SAR1A, HRAS, TRH, STAT5B, CYP19A1,
NR1H4, REN, NR4A3, MYO1C, RPTOR, CCK, ATM, NGFR, PIK3CA, OSM, IDE, PKLR, TBC1D13, KLF2, TIMP1, TAP1, CLIP3, AKT3, COX4I1, RAP2B, GNAQ, RAB1B, SHBG, ENPP2, RGS2,
ARF3, GPAM, EHD1, ITGAM, PTPRD, FTH1, PTPN12, PPP1R3A, MDM2, LRP6, MGAM, MMP9, DFFA, GPAT3, KLF7, GDI2, TWIST1, DIO1, GPR84, SSX2IP, CES3, GRB10, TSPO, GAB1, ACOX1,
GDF3, GNA15, ADGRE1, SAA1, CTF1, TP53, GNA11, ENO2, ABCG1, ESRRG, RBP1, NOX4, ANGPTL3, TCF7L2, APOC2, NOD1, ACVR1C, C3, GPX1, ZIC1, MYO1E, SST, OR8S1, MFSD2B, MAP4K4,
IMMT, HOXC8, AHSG, AKR1C3, RNASEH2A, PNPLA8, ICAM1, C14orf180, LIFR, TNFRSF1B, NDN, DPP4, FTL, PDHB, MMP3, CCDC3, RPIA, CDO1, H3-7, MARCHF6, CA3, PGF, ABHD15, GLP1R, LOX,
HCRT, H3-3B, H3-3A, GPX4, HP, ATF4, DOC2B, CDK4, EHBP1, SFRP1, BAX, LGALS4, CRTC2, ACKR1, TRIM35, AGTR1, EEA1, HPR, RETNLB, HDAC9, CLYBL, PCNA, TGFB3, GPX5, PIK3CB,
DBI, DLX5, SP1, ACAN, IGFBP2, EBF2, SLC2A12, RAPGEF1, HBEGF, CXCL12, CPT2, HSD11B2, DBH, M6PR, SHOX2, COG2, EPHX2, THRAP3, GDF2, ADRA1D, IFI27L2, NCOA1, NR2F2, MOGAT2, ADM,
MFSD2A, ELOVL6, RAB18, DVL2, MPC2, HMGCR, KLF5, KLF4, CCL5, ADAM17, IGFBP1, PGC, AHR, PCK2, CASR, CRK, MTARC2, KLK15, CDON, FYN, PLA2G1B, IRS4, DLK2, CPEB1, GFOD2,
PAX7, MFN2, E2F4, BBS12, TSC2, CALCA, TYK2, ZFP14, WNT10A, GCGR, LHX8, MAOA, NGF, BHLHE22, COQ5, HDAC1, AQP3, FGF19, NR0B2, GFPT1, PRKAA1, IGF2R, GLB1, TRIP10, LIPA,
SIRT6, NOTCH1, ADCYAP1, ESR2, FSTL1, ZNF467, APOA2, COL1A1, MOGAT1, CXCL8, AKR1C2, NUCB2, DKK1, S100B, GFAP, AACS, CCR2, PLTP, PTGDS, WWTR1, EMD, CTSS, GNAS, ATG7, APMAP,
VWF, POU5F1B, RAB3D, TP53I13, FGFR1, TYRO3, ZNF385A, VEGFB, ITGA5, SERPINA4, USP20, ELAVL1, GABPA, ARID5B, GCNT2, LRP5, ACP3, THBS1, SMAP2, PIK3R2, ANXA5, CTDSP1, AP1S3, NFATC4, OGDH,
TXNIP, GATA4, RARS1, GGA2, SOCS2, SKP2, SAA2, NOCT, ITPRID2, GLUL, MEST, C1QTNF3, TTR, TRIB3, PSPH, LPO, CYP27B1, KDM3A, FZD9, PPARGC1B, EIF2AK3, FLT1, HIRA, CCL3, MAP2K3,
CDC16, GSK3A, RARA, FGF9, ID3, AQP9, RAC1, GMPR, MSX2, RMI1, CXCL10, NPR3, INHBB, PDE5A, KISS1, ALDH6A1, PDZRN3, PARP1, QRFP, AP2B1, FOXG1, RPSA, RIPK4, TRO, SAT2,
STRA6, C1QTNF9, ATPAF1, SOST, H4C3, H4C2, H4C1, H4C6, H4C5, H4C4, H4C12, H4C11, H4C9, H4C8, BMP6, H4C15, SLC2A8, H4C14, CDK2, H4C13, H4C16, NADK2, MAPK9, WNT5A, ENHO,
SERTAD2, ACADVL, ATF6, OXCT1, RAC3, ANGPT1, ATG5, TCF4, PRLR, GGPS1, TXLNG, SYP, COL2A1, TNS1, KHDRBS1, ATPAF2, TH, GNPAT, MOGAT3, NFKBIA, SH2B2, CCN5, MED1, EXOC7, SERF1A,
SERF1B, RUNX1T1, GSR, TERT, ZHX2, TNFRSF12A, BDNF, MIF, STX16, TTC7B, CRY2, ARHGEF25, ECHDC1, F3, SYNCRIP, PTGIR, CRTC3, HTR2B, SIK1, PHLDB2, STXBP1, ARL15, CEL, MC1R, NR1D1,
TAF8, FFAR1, CD4, H2BC1, FLOT1, JAZF1, MBTPS1, MECOM, AMDHD1, GOT1, COPZ1, NFIB, ATF2, RALA, NR5A1, DEPP1, SMAD3, IL18, ASB6, GATA3, CCAR2, NFIA, SFRP2, INTS11, GRN,
SCGB2A1, PFKFB3, ALMS1, MIR346, PPM1B, ACAD10, DCN, DPEP3, KAT2B, PTGR3, MFN1, SHH, MTCH2, SLC2A4RG, P2RX5, TAF7L, NLRP3, STEAP1, RBP2, SETDB1, ATP5PO, ACSS2, FUS, NIN, DLL1,
NPY5R, SORBS2, TLE3, PPP1R3D, ARRB1, PER2, DPEP2, ZNF28, PI3, WDTC1, RENBP, PGD, TSC22D3, PRR16, CREBBP, RPL13A, ZBTB42, ACSL4, MPC1, PAX6, RAB8A, FGF16, POU5F1, USF2, MBOAT4,
BLCAP, TNFSF11, HNF4A, HAS2, ASPSCR1, EIF4EBP2, HSP90AA1, ARRDC4, CD164, VAMP1, GPAT2, CDKN1A, MAP2K1, THBS2, GAL, ABCG2, AXL, NOS2, ACADL, WSB1, TMEM43, HADH, ACOT1, ZMPSTE24, SRGN,
KLF10, F8, KEAP1, H2BC26, RELA, H2BC18, COX7A1, TNMD, H2BC9, PAX3, MTTP, CAST, ZC3H12A, H2BC5, ACSL3, EDNRA, CELF1, NFAT5, NR4A1, WNT5B, APOC1, ATP2A1, RARB, GAS6, COQ3,
RPS19BP1, MTMR9, TAF13, ACTA1, ITIH5, OSBPL8, PTK2B, TMEM182, METRNL, ATP6AP2, LGI3, MIR26B, AKR1C1, GABPB1, PGR, MT2A, WT1, RASL12, THRB, FNDC3B, ADK, BMPR1A, DNTT, IL10, ATP5ME,
CDK20, IL1A, CTBP1, MAGEE1, LGALS3, MAP2, H2BC7, H2BC4, MYF6, NGDN, NDUFB9, DUSP9, AXIN1, MCHR1, IL15, DHRS7C, KNG1, BCO1, ARG1, CXCL1, TLR1, FGF10, SLC25A10, BGN, STAT6,
CCN2, GPR55, E2F8, TCF7, CSH1, FGL1, KDR, PPY, LYZL1, ACADS, SNAI2, GNRH1, SIK3, EGR1, ERN1, ACE2, CCND3, TM9SF3, PRKG1, PTS, CCNG2, EIF2S1, CPXM1, CD19, AKAP1,
ZFTA, MXD3, FUT4, SLC17A8, CASP8, NUFIP1, NPPC, PNPLA4, GRB14, PDGFRB, STX1A, RMDN3, TIMP2, ACSF2, APPL1, RAD51B, CARD17P, DIO3, YWHAB, DPPA5, FGFR2, PTMS, DNM2, ERO1A, GPAT4,
SGK1, NID1, PXN, ARL4A, DDT, ELOVL1, EPSTI1, CRADD, SOS2, YIPF2, PROKR1, PTPRE, LPAR2, MAP3K13, NELL1, ELOVL2, CITED1, HES1, SFTPA1, MAP3K12, ELAVL2, FBLN2, ETV5, OSBPL10, GREM1,
GH2, NAIP, PDS5B, DHFR, ISG20, RAMP2, GNAI3, CENPV, SP3, FFAR3, CREBL2, BRD8, GPC4, GINS1, RAI14, INTS6, RAB40AL, VCL, TSPAN31, DUSP10, OIP5, DACT1, EDC4, RCOR2, BBS9,
RARG, RPL18, BBS10, AKT1S1, SRSF5, KAT7, BRD2, LPGAT1, MCTS1, CNTN5, ACOT2, UBE2L6, BAMBI, RAB4B, HTATIP2, FZD1, MAP3K2, ADAM23, HSF5, BBS5, FAM120B, GRAP2, TRAK1, HOXD4, RNF20,
ANKRD26, RPL6, DR1, WNT1, CLIC5, CCDC80, IPO8, SCAP, PTN, TGOLN2, HSD17B1P1, NMT2, BCLAF1, EBNA1BP2, ALOXE3, RFC2, CRABP2, GPR45, KLF6, CTNNBL1, USP15, VAC14, VGLL3, CLCN3, KDM4C,
PRRX2, PEX16, SH3GLB1, SLCO2A1, ASXL2, DCP1A, THOC1, PIAS3, CCAR1, CISD1, PTGES2, RPL27A, SULT2A1, WDFY2, HOXA4, EDN3, DCP2, PTGDR, ADAM28, CDH11, KAT5, RNF138, EGFL6, CCNE1, PROK2,
CASQ1, ADAMTS8, UQCRC1, BCL2L1, SULT1E1, CUL3, MAGED2, CAMKK2, HEY1, MYC, TOB2, FZD7, TRPV1, NR2C1, YAP1, KDM2B, MCHR2, FZD2, CASP7, APOD, ZFP36L2, DUSP12, SMOC1, FAAH, WNT6,
FA2H, PARN, DUOX2, NFIC, NFIX, DUOX1, TLL1, SHMT2, OXSM, KRT18, DICER1, BMI1, TAB1, FITM2, CHGA, HELZ, HNRNPU, CD74, BANP, TIMP3, EPOR, VAPA, PDX1, CYTH2, CALCRL,
ARHGEF19, NOG, MLANA

Gene list: brown adipose tissue
A mammalian heat-producing tissue occurring especially in human newborns and in hibernators. (BRENDA Tissue and Enzyme Source Ontology, BTO_0000156)
